# CHEK1

Organism: Homo sapiens
Source: miEAA, NPInter precursor

microRNAs (4):
hsa-mir-107, hsa-mir-150, hsa-mir-6838, hsa-mir-99b
